DNA-templated transcription elongation
Sus scrofa, Gene Ontology annotations

The extension of an RNA molecule after transcription initiation and promoter clearance at a DNA-dependent RNA polymerase promoter by the addition of ribonucleotides catalyzed by an RNA polymerase.

Identifier: GO:0006354
Synonyms: DNA-dependent transcription, elongation; DNA-templated transcription, elongation; transcription elongation, DNA-dependent; transcriptional elongation, DNA-dependent
Parent terms: is a RNA biosynthetic process; part of DNA-templated transcription
Child terms with annotated genes: maintenance of transcriptional fidelity during transcription elongation (1); transcription elongation by RNA polymerase I (10); transcription elongation by RNA polymerase II (43); transcription elongation by mitochondrial RNA polymerase (1)
Aspect: biological process
Evidence codes: IBA biological aspect of ancestor; IEA electronic annotation

Genes annotated directly (5):
- AFF4 (ALF transcription elongation factor 4): involved in, IBA
- ELL3 (elongation factor for RNA polymerase II 3): involved in, IEA
- POLR2B (RNA polymerase II subunit B): involved in, IBA
- POLR3B (RNA polymerase III subunit B): involved in, IBA
- SUPT5H (SPT5 homolog, DSIF elongation factor subunit): involved in, IEA

Further genes annotated to more specific terms (49):
POLR1G SSRP1 TCEA1 TCEA3 ELOF1 POLR2I SART3 POLR2K EAF1 GTF2F2 POLR2F USP15 POLR1C ELL2 SUPT4H1 EPOP POLR2G ELL BRD2 EAF2 BRD3 ELOA TEFM POLR1F POLR1D
PCID2 LEO1 POLR1A A0A5G2QB68 ASF1A RAD54L2 GTF2F1 TCEANC2 POLR1E TCEA2 ELOB HIRA POLR2M SUPT6H GLYR1 SUPT16H POLR2E SETD2 CDC73 TCEANC PAF1 POLR1H CTR9 ENY2
